NONHSAG040969
Homo sapiens, miEAA, NPInter mature

microRNAs (6):
hsa-miR-141-3p, hsa-miR-200a-5p, hsa-miR-323a-3p, hsa-miR-379-3p, hsa-miR-532-3p, hsa-miR-543
